Cerebral Venous Sinus Thrombosis
Homo sapiens, Harmonizome dataset DisGeNET Gene-Disease Associations

Link: https://www.disgenet.org/browser/0/1/0/C0338573
Set type: disease
Association: gene-disease associations curated from genetic association studies
Measurement: genetic association by data aggregation from genome-wide association and other genetic association studies

Genes (16):
AGER CBS CEACAM5 COL4A1 F2 F5 FLCN HMGB1 JAK2 LOC102724560 LPA MTHFR MUC16 PROS1 SERPINC1 TFPI
